# intestinal lipid catabolic process

Organism: Mus musculus
Source: Gene Ontology annotations
Aspect: biological process
Evidence codes: IMP mutant phenotype

The chemical reactions and pathways resulting in the breakdown into fatty acids and monoglycerides of lipids in the small intestine. Lipids are broken down by lipases released by the pancreas.

Genes annotated directly (1):
- Pnliprp2 (pancreatic lipase-related protein 2): acts upstream of or within, IMP PMID:9813028

Identifier: GO:0044258
Synonyms: intestinal lipid breakdown; intestinal lipid catabolism; intestinal lipid degradation
Parent terms: is a lipid catabolic process
